Relations of Homo sapiens SMAD3 in MSigDB transcription factor motif sets, through Pathway Commons

SMAD3 controls expression of ACKR1; ACKR3; ACTN2; ACVR1; ADAMTSL2; AGER; AGPAT4; AJUBA; ALDH4A1; ANKMY2; ANKS1B; ANKS6; ANXA9; APBB2; ARHGEF19; ARID1A; ASAP1; ASB2; ATP6V1E2; ATXN7L1; B3GALT2; BAMBI; BAZ2A; BCL9L; BHLHE41.
SMAD3 controls expression of BMPR2; BTBD3; BZW2; C11orf87; C1QB; C1QTNF5; C1orf21; C2orf66; CABP2; CACNB2; CACNB3; CBFA2T3; CCDC140; CCDC33; CDK5; CDK5R2; CDKN1A [PMID 7664346, 8242752, 8343963, 8988173, 9618481, 10878024 and 22 more]; CEACAM19; CELF3; CGRRF1; CHD2; CHDH; CHRM1; CHST9; CLDN16.
SMAD3 controls expression of CLTC; CNTFR; COL11A2; CPNE6; CRABP2; CRAT; CSF3; CSRP3; DCTN2; DENND2B; DLX3; DMPK; DOCK9; DUSP3; EBF1; EDA; EDN1; EIF3J; ELOVL1; EMID1; EPB41; EPHX4; ERG; ESRRG; EYA1.
SMAD3 controls expression of EYA4; FAM110D; FAP; FGF11; FGF14; FGF23; FGF7; FOXB1; FOXP1; FRY; FXR1; FZD1; GABRE; GADD45G; GIT1; GPC3; GRIN2D; H1-0; HAPLN2; HCRT; HES7; HEXIM1; HMCN1; HMGB1; HOXB1.
SMAD3 controls expression of HOXC4; HOXC6; HS3ST2; HTN1; IL17RB; IRX5; ITGAE; ITIH3; JADE2; JARID2; JMJD1C; KCNJ8; KCTD15; KDM3A; KIAA1191; KIRREL1; KLF7; LAMC2; LCOR; LHX6; LIMD2; LIN28A; LOX; LRP2; LRRFIP1.
SMAD3 controls expression of LTBP1; LUC7L3; MAP2; MAP7D1; MARCKSL1; MEIS1; MFAP4; MIR9-1HG; MN1; MORF4L2; MRC2; MSS51; MTCL2; MTMR4; MYCL; MYT1; NAT8L; NDUFS2; NECTIN1; NIN; NKX2-1; NLGN2; NNAT; NOS3; NR2F2.
SMAD3 controls expression of NRXN3; NTRK3; NXPH4; NYX; OLIG3; OTX2; PABPC5; PAGR1; PAK3; PAX2; PAX3; PDE4D; PDLIM2; PELI3; PFKFB1; PIK3R3; PITX3; PLCXD2; PLEKHA6; PLEKHH2; PLPP7; POU2AF2; POU3F4; POU4F1; PPP3CB.
SMAD3 controls expression of PRLHR; PTGR3; PTPN6 [PMID 28092676]; PTPN7 [PMID 28092676]; PURA; R3HDML; RAI1; RARB; RASL11B; RELCH; RFX4; RFX5; RIMS1; RLIM; RNF19B; RUSC1; S100A14; S100A16; SAV1; SCRG1; SERINC2; SHANK1; SIPA1; SKIL; SKP1.
SMAD3 controls expression of SLC4A2; SLC6A9; SMAD6; SMG5; SMPX; SMTN; SOX14; SPECC1; SRCIN1; SSBP3; ST6GALNAC5; STX16; SYNPO; SYT7; TAF6L; TEAD3; TFAP2D; TFDP2; TGFB2; TGIF2; THBS2; TIMP4; TLX1; TMEM164; TMEM256.
SMAD3 controls expression of TMEM79; TOP1; TRAIP; TSHZ3; TXNDC12; VIS1; WNT10B; WNT8B; YBX3; ZDHHC22; ZEB2; ZHX2; ZMYND8; ZNF654; ZRANB1.
SMAD3 has its expression controlled by EGR4; ETS2; FOXO4; GATA1; HMX1; ITGAL; MEF2A; MYOD1; NR1H4; PITX2; RXRA; SP1; SRY; TAL1; TCF3; TCF4; TEAD1.